leukoencephalopathy with vanishing white matter 2
Drosophila melanogaster, Alliance of Genome Resources disease annotations

A leukoencephalopathy with vanishing white matter that has material basis in homozygous or compound heterozygous mutation in the EIF2B2 gene on chromosome 14q24.

Identifier: DOID:0070373
Synonyms: VWM2
Parent terms: is a leukoencephalopathy with vanishing white matter
Evidence codes: IEA electronic annotation

Associated genes (1):
- eIF2Bbeta (eukaryotic translation initiation factor 2B subunit beta): implicated via orthology, IEA based on EIF2B2 (Hsa)
